GO term: protein-lysine-acetyltransferase activity
Species: Schizosaccharomyces pombe
Database: Gene Ontology annotations
Description: Catalysis of the reaction: L-lysyl-[protein] + acetyl-CoA = N6-acetyl-L-lysyl-[protein] + CoA + H+.
Identifier: GO:0061733
Synonyms: peptide-lysine-acetyltransferase activity; peptide-lysine-N-acetylase activity; peptide-lysine-N-acetyltransferase activity; protein acetylase activity; protein acetyltransferase activity; protein-lysine-N-acetylase activity
Parent terms: is a protein N-acetyltransferase activity
Child terms with annotated genes: histone acetyltransferase activity (8)
Aspect: molecular function
Evidence codes: EXP inferred from experiment; IBA biological aspect of ancestor; IEA electronic annotation; IMP mutant phenotype; ISS sequence or structural similarity

Genes annotated directly (3):
- gcn5 (SAGA complex histone acetyltransferase catalytic subunit Gcn5): enables, EXP PMID:14988732; EXP PMID:31260531; IEA
- eso1 (mitotic cohesin N-acetyltransferase/DNA polymerase eta Eso1 fusion protein): enables, IMP (happens during mitotic G2 phase; has input psm3; part of mitotic sister chromatid cohesion) PMID:21300781; IMP (happens during mitotic S phase; has input psm3; part of mitotic sister chromatid cohesion) PMID:21300781; IMP (happens during mitotic S phase; has input psm3; part of meiotic sister chromatid cohesion) PMID:21979813
- naa50 (NatA N-acetyltransferase subunit Naa50): enables, IBA

Genes annotated directly: enables, IEA; ISS (4):
hat1, mst1, mst2, rtt109

Further genes annotated to more specific terms (3):
- sfc9 (transcription factor TFIIIC complex subunit Sfc9)
- naa40 (histone N-acetyltransferase Naa40/NatD)
- taf1 (histone acetyltransferase Taf1)
